Organism: Homo sapiens
Source: MSigDB 2026.2.Hs, WikiPathways

Members (20):
- ATP2A1 (ATPase sarcoplasmic/endoplasmic reticulum Ca2+ transporting 1)
- CABIN1 (calcineurin binding protein 1)
- CALM1 (calmodulin 1)
- CAPN2 (calpain 2)
- CD4 (CD4 molecule)
- CD8A (CD8 subunit alpha)
- CD8B (CD8 subunit beta)
- EP300 (EP300 lysine acetyltransferase)
- HDAC1 (histone deacetylase 1)
- HDAC2 (histone deacetylase 2)
- ITPRIP (inositol 1,4,5-trisphosphate receptor interacting protein)
- LCK (LCK proto-oncogene, Src family tyrosine kinase)
- MEF2D (myocyte enhancer factor 2D)
- NFATC2 (nuclear factor of activated T cells 2)
- NR4A1 (nuclear receptor subfamily 4 group A member 1)
- PLCG1 (phospholipase C gamma 1)
- PPP3CA (protein phosphatase 3 catalytic subunit alpha)
- PPP3CB (protein phosphatase 3 catalytic subunit beta)
- PPP3CC (protein phosphatase 3 catalytic subunit gamma)
- ZAP70 (zeta chain of T cell receptor associated protein kinase 70)

Gene list: WP_CALCIUM_MEDIATED_T_CELL_APOPTOSIS_INVOLVED_IN_INCLUSION_BODY_MYOSITIS
Calcium mediated T cell apoptosis involved in inclusion body myositis
Exact source: WP5142
